Neoplasia of the pleura
Homo sapiens, Human Phenotype Ontology gene annotations

Identifier: HP:0100527
Parent terms: is a Abnormal pleura morphology; is a Neoplasm of the respiratory system
Child terms with annotated genes: Pleuropulmonary blastoma (2)

Genes with this phenotype in their diseases (2):
- NAB2 (NGFI-A binding protein 2): Solitary fibrous tumor (ORPHA:2126, occasional)
- STAT6 (signal transducer and activator of transcription 6): Solitary fibrous tumor (ORPHA:2126, occasional)

Further genes annotated to more specific terms (2):
DICER1, KEAP1
